Organism: Homo sapiens
Source: Harmonizome dataset CTD Gene-Chemical Interactions
Set type: chemical
Association: gene-chemical associations by manual literature curation
Measurement: association by literature curation

Genes (12):
- ACACA (acetyl-CoA carboxylase alpha)
- ADRB3 (adrenoceptor beta 3)
- CTBP1 (C-terminal binding protein 1)
- CTBP2 (C-terminal binding protein 2)
- GCG (glucagon)
- INS (insulin)
- LEP (leptin)
- NR5A1 (nuclear receptor subfamily 5 group A member 1)
- PPARGC1A (PPARG coactivator 1 alpha)
- SIRT1 (sirtuin 1)
- SLC16A1 (solute carrier family 16 member 1)
- SOD1 (superoxide dismutase 1)

Gene set: Pyruvic Acid
A 2-oxo monocarboxylic acid that is the 2-keto derivative of propionic acid. It is a metabolite obtained during glycolysis. (Chemical Entities of Biological Interest Ontology, CHEBI_32816)
Link: http://ctdbase.org/detail.go?type=chem&acc=D019289
